KU812
Homo sapiens, Harmonizome dataset CCLE Cell Line Gene Expression Profiles

A immortal human blood cell line cell that has the characteristics: Chronic myelogeneous leukemia, Ph1 chromosome (+),basophi-like cells. (Cell Line Ontology, CLO_0050989)

Set type: cell line
Association: gene-cell line associations by differential expression of gene across cell lines
Measurement: gene expression by microarray

High expression (606):
GUF1, ZFP57, KLF1, TUBGCP5, ADD2, CDKN2AIP, CNOT7, SLC39A3, KIAA1586, ANKRD17, STON2, APOL4, DDB1, SPTBN2, STYX, HBB, CA1, HBS1L, ACSBG1, ANK1, SLC4A1, TRDN, MAGI1, UNC13D, BCLAF1,
SYNCRIP, LDB1, EPS15, SPTA1, LINC01590, SFPQ, ATF7IP2, TFRC, HMBOX1, CPA3, GYPA, CLC, AHSP, PDCL2, MYOC, FER1L6-AS1, MYO16, RIOK1, NUP153, TSLIG3B, NFRKB, DFFB, SLC12A6, ERMAP, GPBP1L1,
DDX3Y, HMBS, ENPP3, LMO2, CNRIP1, GAR1, MED23, WDR89, HBG2, SCAF8, TBP, KYAT3, COL6A5, RHAG, CENPC, E2F3, TPSG1, EIF1AY, C6orf163, ZFY, CBLL1, SF1, JARID2, SLC25A37, RBM25,
CMPK1, RREB1, ZNF749, PRP4K, MINPP1, YPEL4, PTGER3, CDC27, SYCP1, TRIM10, EPB42, TTTY10, HBBP1, PHF7, HORMAD2, LEPR, NFIA, YOD1, KIAA0586, ABCE1, ASF1A, RFESD, EIF3A, RIPK1, AREL1,
G3BP2, MRPL1, ACKR1, ZNF526, HBD, CASP3, GCSAML, GMPR, RYR3, GATAD2A, HBM, C6orf62, KATNA1, AK8, ELP3, LTV1, RPUSD4, FXN, P2RY1, NKAPD1, TXLNGY, AQR, MYLK4, FAM162B, UROD,
ZNF234, ZNF451, GYPB, HPGDS, SLC10A4, PPOX, ZBTB7A, ELF2, IZUMO1, OR1A2, ZDHHC2, SOS1, ATP7B, MAK16, ZUP1, WRNIP1, EPOR, SLC25A15, SPMIP2, NARF, NIPSNAP3A, PAFAH1B2, PICALM, SDAD1, VWA5A,
GSX1, MED16, ALAS2, GYPE, PKLR, TRDC, PRG3, DCAF6, MPIG6B, HPGD, SLC39A8, KEL, MTRES1, JRK, TAS2R4, PIGY, DMTN, HPSE2, ANKRD27, MOB1B, AKAP8, SRSF5, MEX3B, MTSS1, GBGT1,
STXBP5, CELA2A, NTRK1, FCER1A, ARG1, MAP3K7, RPP40, CASP6, SLC16A9, SRP72, DNAJC6, TFR2, RPF2, RUVBL2, CDC5L, CMTM5, INTS5, TRPC2, XPO7, BRD4, NUP43, HSPA8, FAM124B, MCM9, EGFL7,
NUP54, CDC42BPA, CTNNBL1, NFE2, GABRA1, ZNF155, EIF2S1, ADAT2, ATXN3, ZKSCAN3, PLVAP, LRTM3, TBC1D32, AGPAT5, KDM5D, RAPGEF2, SPN, SMIM10, CSNK2A1, ZAR1, TBPL1, RHCE, ABCB10, CD300C, NAA15,
FECH, MTHFR, ACSF3, FAM30A, MAN2A2, METAP1, SLC10A7, HEMGN, FAM43B, GFI1B, ITGA4, CR1, PEBP4, FERMT3, REST, ZNF814, UTY, MRPL16, AASDHPPT, USP45, CNKSR3, WTAP, MAPK14, SSR1, ZBTB1,
FAM89A, DNAH8, PRDM10, GRAP2, PTBP1, PTPN7, RHD, SLC25A21, NPL, XPO4, KCNH2, STAB1, ZKSCAN8, GP1BA, EXOC5, PPDPFL, MAP2K2, CDC16, KPNA5, TSPO2, LTC4S, PCMT1, USP24, PHRF1, RRN3P2,
DCAF4, TMEM14C, GCDH, PCM1, NR1I3, GGA3, DEFB129, KCNQ5, CDYL, HNRNPM, ABCC4, IL7, TAL1, KCNK5, LYL1, ITGA2B, CEP57L1, GJA4, SPTB, AFF1, ZNF835, LSM7, SNIP1, GATA1, LRTM1,
REXO2, MS4A2, ECHDC1, FEM1A, HDAC2, SRPK1, OR14J1, MACO1, PHF3, TGS1, PRG2, OSM, CCAR2, FAM117A, UBAC1, KCNK6, SLC11A1, RIOX1, UBE3D, MKS1, MBOAT2, RTF1, RBPMS2, HIPK1, SCLT1,
AKAP8L, ADAMTS3, ALAD, TTTY14, PPIP5K2, PPP6R3, PAK1IP1, GOSR2, BSDC1, ZNF784, ABHD18, ZSCAN22, NME9, ZBTB44, GATA2, LYN, HDC, ZNF202, FAAP100, SSRP1, AUNIP, ABCF1, TOP1MT, CPT1A, YY1,
KRT73, NEU3, HBQ1, SEPTIN4, PDIK1L, YLPM1, HDAC7, PRKDC, THRAP3, COIL, XPO5, ERI1, BMP2K, AURKC, POLR1C, CAT, XK, MTA2, PDIA2, MTHFD1, ITLN1, APLNR, FOXK2, RNF169, R3HDM4,
PDZD8, SNORD114-3, ZBTB9, NBN, DIAPH1, ASB17, IVD, CD36, ZRANB2, HYMAI, RBBP5, SNX5, ZNF285, AMMECR1, KIT, NUP62, VRK1, RAP1A, FUT1, B3GNT2, ITGAM, MIER1, NBAS, ZNF770, CDAN1,
LRRC3B, DES, CLP1, ZNF574, ZNF696, SNRPC, BTRC, NADK2, SAFB2, ZBTB3, SMARCAD1, AGPAT4-IT1, MORC3, SRRM1, ROBO2, PDCD2, CD164, CSF2RB, CD34, SENP6, BRD2, ART4, NPAT, PBX2, TRAPPC11,
SLC40A1, C11orf21, EPB41, HEXD, HCG18, RCHY1, RNF182, GAB3, KEAP1, KRT76, TMEM216, SAMSN1, NDFIP1, TRIM33, C6orf89, HERC1, MYB, MT1G, PLA2G6, ESR2, METTL14, ZNF227, TERB1, ZDHHC14, AARS2,
MMRN1, SMIM8, SAFB, YTHDF3, GLUL, SNAP23, LCA5, KAT5, KDM1A, LOC100505664, BLVRB, KIF13A, DECR1, LPAL2, RNGTT, G3BP1, LRIG2, MYL4, RANBP9, NMNAT3, NOL9, HTN3, ARID1B, HYAL3, ZNF146,
TRMT5, HRH4, CFAP161, PCYT2, EMID1, STAT5A, FAM32A, SNORA68, WRN, CUL5, SZT2, BICRAL, LYRM4, SLC66A1LP, GART, CBFA2T3, TMEM235, GDF10, GRWD1, MTDH, RBM15, TOPORS, TUBGCP4, KLF16, TAF6L,
N4BP2L1, DPP3, KCNE5, SLC6A19, THAP1, FADS2, CTR9, NRDE2, FAM76B, TMEM14B, IL40, SON, ZNF292, RBIS, ICAM4, MGA, ALDH16A1, AMD1, MCF2, UBE2G2, STAP1, LOC283194, UBE2O, ERN1, SPCS2,
PRNT, HTN1, ZBTB46, UCHL5, SLC45A4, ACER1, KCNJ9, PPAN, PCCB, INTS9, FBXO34, TEX2, SVOPL, UBXN8, WDR27, ZNF326, MYCT1, PRKAR2B, STKLD1, ZHX1, CRACD, ZPR1, SMAP1, CUL4A, STAT5B,
AMHR2, ZNF644, MYSM1, PSMA3-AS1, PPP4R3A, KLRG1, SLC18A2, CIDEB, IBA57, RPL38, FBXO9, USP33, NLK, FBXO25, KMT2A, ANKRD55, PPM1A, PRKY, ACCS, NAT10, UBXN10, TNFRSF25, ARHGDIG, IFNA10, PRDM11,
ABCB11, NSMAF, NXF3, ZFPM1, ACAT1, SLC43A1, AGTR2, TRIM58, TMEM164, RYBP, SNX32, YTHDF2, RCOR1, SCARF1, ARMC8, CEP43, MCM3AP, FKBP5, RNASE2, LGALS9, CSDE1, RIPOR3, GPR34, TXN2, ANP32D,
ZNF701, UPF1, CHERP, ZSCAN12, CETP, INTS4

Low expression (175):
USP15, COPRS, ALDH18A1, BRI3, CHMP4B, SPTAN1, ZG16, TNNT2, CDIPT, AKTIP, OSER1, UNC119B, GDI1, LOC100506207, DRC12, COPZ1, UBE2H, B4GALT4, SGPL1, C1orf122, SLC39A6, BTG1, ZNF138, UBTD2, SCMH1,
GNAS, LMO7, AMELY, CCDC89, ARHGEF3, KRT10-AS1, CHPF, ZBED11, ABHD12, HOMER1, RAB22A, C22orf23, CAMSAP2, CABP2, RAB1A, FGF10, IGF2BP3, C5orf15, NPC1, MALT1, CASK, CLDN12, CREB3, DUSP16, TEFM,
SCARF2, FAM177A1, ZFHX3, SAMD8, SMIM14, BMPR1A, HERPUD1, CMC4, UQCRQ, KIF21A, IFT81, CDK5R2, ABR, NEFM, SSH2, PITPNM1, HMCES, TRMT61B, CNTN2, CBL, CAMK2D, GNB5, TIPARP, TMEM243, TMEM185A,
UBC, DBI, HABP4, LGR4, ASPDH, DBIL5P, MBTPS2, ATG101, KLF10, ABHD3, PRELID3A, SWI5, MYOG, GOSR1, DESI1, ID3, EGR4, PIGX, EMD, DYNLRB1, TMEM60, KCTD10, NINJ1, SNX13, TEAD4,
APBB2, PARD3, ANKRD34A, PMM1, RNF7, TTC39C, HEXIM2, DIPK1A, KIF1C, SLC25A14, ATRAID, C5orf34, SNTA1, RALGPS2, CPNE2, SLC25A5-AS1, LOC100505878, MYORG, MAPK8IP1, STAMBPL1, PDZD11, TUBA3C, GFPT1, UBE2E2, WFS1,
CYSTM1, DMXL2, AOPEP, BET1, PCDHB13, DCTN2, TIGAR, SMAD7, LAMA1, VEGFB, APOF, ZDHHC11, PGP, FLJ23867, LOC100507516, DZIP1L, DBNDD1, CHM, MRPL53, CCDC107, NOL3, EPOP, ADCK2, ULBP3, BCAR3,
TSPAN8, CACNA1G, OSR2, NPTXR, VPS29, CD276, KCNK12, FAM50A, PHKG2, SETD9, NABP2, PGM1, CLCN7, CERCAM, ZNF205, MC1R, LRP11, FAM90A1, CNIH3, C7orf25, UPP1, SERTAD2, PLA2G15, TESK1, MORC4
